Gene list: PMC8009959-41598 2021 86683 MOESM1 ESM.xlsx-XP-CLR DU-gene Name DCLK3
Species: Homo sapiens
Database: Enrichr library Rummagene kinases
Study: PMC8009959
Set type: gene sets mined from supplementary tables of open-access papers
Resource: https://rummagene.com/

Genes (100):
- FRMD3 (FERM domain containing 3)
- GALR3 (galanin receptor 3)
- PPFIA2 (PPFI scaffold protein A2)
- PAWR (pro-apoptotic WT1 regulator)
- TGFBR2 (transforming growth factor beta receptor 2)
- PACC1 (proton activated chloride channel 1)
- CCDC158 (coiled-coil domain containing 158)
- SLC6A12 (solute carrier family 6 member 12)
- PKHD1L1 (PKHD1 like 1)
- TMTC4 (transmembrane O-mannosyltransferase targeting cadherins 4)
- TMEM245 (transmembrane protein 245)
- NDUFA10 (NADH:ubiquinone oxidoreductase subunit A10)
- CRADD (CARD and death domain containing adaptor protein)
- FARS2 (phenylalanyl-tRNA synthetase 2, mitochondrial)
- ESRRG (estrogen related receptor gamma)
- AP3S1 (adaptor related protein complex 3 subunit sigma 1)
- SUSD4 (sushi domain containing 4)
- TDRD1 (tudor domain containing 1)
- SLC43A1 (solute carrier family 43 member 1)
- PPP1R36 (protein phosphatase 1 regulatory subunit 36)
- DISP1 (dispatched RND transporter family member 1)
- UGT8 (UDP glycosyltransferase 8)
- C2CD3 (C2 domain containing 3 centriole elongation regulator)
- RIMS2 (regulating synaptic membrane exocytosis 2)
- KRT85 (keratin 85)
- CDC42BPA (CDC42 binding protein kinase alpha)
- ARSJ (arylsulfatase family member J)
- ARRB1 (arrestin beta 1)
- TBC1D5 (TBC1 domain family member 5)
- MAPKAPK2 (MAPK activated protein kinase 2)
- STPG2 (sperm tail PG-rich repeat containing 2)
- LRP12 (LDL receptor related protein 12)
- VTI1A (vesicle transport through interaction with t-SNAREs 1A)
- PTPRQ (protein tyrosine phosphatase receptor type Q)
- ADD2 (adducin 2)
- YEATS4 (YEATS domain containing 4)
- ELP1 (elongator acetyltransferase complex subunit 1)
- SMURF2 (SMAD specific E3 ubiquitin protein ligase 2)
- PDE9A (phosphodiesterase 9A)
- BRINP3 (BMP/retinoic acid inducible neural specific 3)
- ADPRHL1 (ADP-ribosylhydrolase like 1)
- UNC93B1 (unc-93B1 regulator of TLR signaling)
- PDE10A (phosphodiesterase 10A)
- ZMAT4 (zinc finger matrin-type 4)
- VWA8 (von Willebrand factor A domain containing 8)
- MVB12B (multivesicular body subunit 12B)
- USH2A (usherin)
- LMO3 (LIM domain only 3)
- RTN4RL2 (reticulon 4 receptor like 2)
- EBF3 (EBF transcription factor 3)
- MFNG (MFNG O-fucosylpeptide 3-beta-N-acetylglucosaminyltransferase)
- LSAMP (limbic system associated membrane protein)
- PGAM5 (PGAM family member 5, mitochondrial serine/threonine protein phosphatase)
- SLC37A1 (solute carrier family 37 member 1)
- SLC43A3 (solute carrier family 43 member 3)
- S100A6 (S100 calcium binding protein A6)
- PROX2 (prospero homeobox 2)
- OLFML2A (olfactomedin like 2A)
- ENPEP (glutamyl aminopeptidase)
- NENF (neudesin neurotrophic factor)
- RPS6KL1 (ribosomal protein S6 kinase like 1)
- RSPH1 (radial spoke head component 1)
- PPP1R12A (protein phosphatase 1 regulatory subunit 12A)
- NCOR2 (nuclear receptor corepressor 2)
- FER (FER tyrosine kinase)
- ARID1B (AT-rich interaction domain 1B)
- PSD2 (pleckstrin and Sec7 domain containing 2)
- CCR3 (C-C motif chemokine receptor 3)
- RAD51AP1 (RAD51 associated protein 1)
- PALM2AKAP2 (PALM2 and AKAP2 fusion)
- CAMK2D (calcium/calmodulin dependent protein kinase II delta)
- PPP2R2B (protein phosphatase 2 regulatory subunit Bbeta)
- ITGA6 (integrin subunit alpha 6)
- ZGRF1 (zinc finger GRF-type containing 1)
- MPP7 (MAGUK p55 scaffold protein 7)
- SEMA5A (semaphorin 5A)
- NMNAT2 (nicotinamide nucleotide adenylyltransferase 2)
- DTL (denticleless E3 ubiquitin protein ligase adapter)
- PELI2 (pellino E3 ubiquitin protein ligase family member 2)
- ATP6V1C1 (ATPase H+ transporting V1 subunit C1)
- PLD5 (phospholipase D family member 5)
- S100A8 (S100 calcium binding protein A8)
- SNX24 (sorting nexin 24)
- ZNF608 (zinc finger protein 608)
- FANK1 (fibronectin type III and ankyrin repeat domains 1)
- TMEM232 (transmembrane protein 232)
- ANK2 (ankyrin 2)
- MRPS26 (mitochondrial ribosomal protein S26)
- PLEKHS1 (pleckstrin homology domain containing S1)
- MFSD11 (major facilitator superfamily domain containing 11)
- MAP3K20 (mitogen-activated protein kinase kinase kinase 20)
- GPATCH2 (G-patch domain containing 2)
- FZD6 (frizzled class receptor 6)
- ACSL5 (acyl-CoA synthetase long chain family member 5)
- DPYS (dihydropyrimidinase)
- VAX2 (ventral anterior homeobox 2)
- RELL1 (RELT like 1)
- KCNH8 (potassium voltage-gated channel subfamily H member 8)
- BAALC (BAALC binder of MAP3K1 and KLF4)
- DPYD (dihydropyrimidine dehydrogenase)
